foreskin fibroblast cell line
Homo sapiens, Harmonizome dataset TISSUES Text-mining Tissue Protein Expression Evidence Scores

Set type: tissue
Association: protein-tissue associations from automated text-mining of biomedical literature
Measurement: association by text-mining

Genes (106):
- DNAJA3 (DnaJ heat shock protein family (Hsp40) member A3)
- MMP1 (matrix metallopeptidase 1)
- ZNF74 (zinc finger protein 74)
- ECM2 (extracellular matrix protein 2)
- ACKR1 (atypical chemokine receptor 1 (Duffy blood group))
- MCRS1 (microspherule protein 1)
- RAD23A (RAD23 nucleotide excision repair protein A)
- MMP21 (matrix metallopeptidase 21)
- PDCD6IP (programmed cell death 6 interacting protein)
- MITF (melanocyte inducing transcription factor)
- AKAP8 (A-kinase anchoring protein 8)
- MC1R (melanocortin 1 receptor)
- CALY (calcyon neuron specific vesicular protein)
- HSF4 (heat shock transcription factor 4)
- RUVBL2 (RuvB like AAA ATPase 2)
- TYR (tyrosinase)
- GPC4 (glypican 4)
- LILRP1 (leukocyte immunoglobulin-like receptor pseudogene 1)
- ZNF222 (zinc finger protein 222)
- MCRIP2 (MAPK regulated corepressor interacting protein 2)
- RPL5 (ribosomal protein L5)
- HOXB6 (homeobox B6)
- TERT (telomerase reverse transcriptase)
- IFIT2 (interferon induced protein with tetratricopeptide repeats 2)
- TP53 (tumor protein p53)
- COL1A2 (collagen type I alpha 2 chain)
- PLK1 (polo like kinase 1)
- MMP26 (matrix metallopeptidase 26)
- IRF3 (interferon regulatory factor 3)
- ZEB1 (zinc finger E-box binding homeobox 1)
- CDC25C (cell division cycle 25C)
- MFN1 (mitofusin 1)
- RIPK2 (receptor interacting serine/threonine kinase 2)
- FLG (filaggrin)
- PSG9 (pregnancy specific beta-1-glycoprotein 9)
- PLK2 (polo like kinase 2)
- JUN (Jun proto-oncogene, AP-1 transcription factor subunit)
- HOXA5 (homeobox A5)
- TCF12 (transcription factor 12)
- CDK7 (cyclin dependent kinase 7)
- DNM1L (dynamin 1L)
- HOXB7 (homeobox B7)
- CDC25B (cell division cycle 25B)
- ANGPT2 (angiopoietin 2)
- DKK3 (dickkopf Wnt signaling pathway inhibitor 3)
- ACACA (acetyl-CoA carboxylase alpha)
- SRSF2 (serine and arginine rich splicing factor 2)
- EGFR (epidermal growth factor receptor)
- BIRC5 (baculoviral IAP repeat containing 5)
- EREG (epiregulin)
- AKAP13 (A-kinase anchoring protein 13)
- HBEGF (heparin binding EGF like growth factor)
- CDK9 (cyclin dependent kinase 9)
- BAX (BCL2 associated X, apoptosis regulator)
- MFN2 (mitofusin 2)
- ANGPT1 (angiopoietin 1)
- CENPV (centromere protein V)
- CASP3 (caspase 3)
- CDKN1A (cyclin dependent kinase inhibitor 1A)
- MMP13 (matrix metallopeptidase 13)
- VCL (vinculin)
- TIMP1 (TIMP metallopeptidase inhibitor 1)
- ITGB4 (integrin subunit beta 4)
- HSPA5 (heat shock protein family A (Hsp70) member 5)
- FOS (Fos proto-oncogene, AP-1 transcription factor subunit)
- HSPA9 (heat shock protein family A (Hsp70) member 9)
- PARP1 (poly(ADP-ribose) polymerase 1)
- TKT (transketolase)
- AURKB (aurora kinase B)
- XPA (XPA, DNA damage recognition and repair factor)
- PHB1 (prohibitin 1)
- HDAC3 (histone deacetylase 3)
- CEBPD (CCAAT enhancer binding protein delta)
- JAG2 (jagged canonical Notch ligand 2)
- CDC25A (cell division cycle 25A)
- GLB1 (galactosidase beta 1)
- TIMP2 (TIMP metallopeptidase inhibitor 2)
- SFRP1 (secreted frizzled related protein 1)
- THRB (thyroid hormone receptor beta)
- MMP3 (matrix metallopeptidase 3)
- ANXA5 (annexin A5)
- HDAC9 (histone deacetylase 9)
- AKT1 (AKT serine/threonine kinase 1)
- SMARCA4 (SWI/SNF related BAF chromatin remodeling complex subunit ATPase 4)
- GYPC (glycophorin C (Gerbich blood group))
- CDKN2A (cyclin dependent kinase inhibitor 2A)
- MAPK8 (mitogen-activated protein kinase 8)
- GADD45A (growth arrest and DNA damage inducible alpha)
- CREBBP (CREB binding lysine acetyltransferase)
- CASP7 (caspase 7)
- ATIC (5-aminoimidazole-4-carboxamide ribonucleotide formyltransferase/IMP cyclohydrolase)
- CD46 (CD46 molecule)
- H2AX (H2A.X variant histone)
- IGHV3-30 (immunoglobulin heavy variable 3-30)
- FASN (fatty acid synthase)
- MDM2 (MDM2 proto-oncogene)
- IL11 (interleukin 11)
- TNFSF10 (TNF superfamily member 10)
- RHD (Rh blood group D antigen)
- FN1 (fibronectin 1)
- ID1 (inhibitor of DNA binding 1)
- CASP9 (caspase 9)
- TGFB1 (transforming growth factor beta 1)
- CXCL2 (C-X-C motif chemokine ligand 2)
- DCT (dopachrome tautomerase)
- DKK1 (dickkopf Wnt signaling pathway inhibitor 1)
